GO term: mRNA 3'-end processing
Species: Macaca mulatta
Database: Gene Ontology annotations
Description: Any process involved in forming the mature 3' end of an mRNA molecule.
Identifier: GO:0031124
Synonyms: mRNA 3' end processing
Parent terms: is a mRNA processing; is a RNA 3'-end processing
Child terms with annotated genes: mRNA 3'-end processing by stem-loop binding and cleavage (6); mitochondrial mRNA 3'-end processing (2); mRNA alternative polyadenylation (3); co-transcriptional mRNA 3'-end processing, cleavage and polyadenylation pathway (11)
Aspect: biological process
Evidence codes: IBA biological aspect of ancestor; IEA electronic annotation

Genes annotated directly (3):
- RPRD2 (regulation of nuclear pre-mRNA domain containing 2): involved in, IBA
- RPRD1B (regulation of nuclear pre-mRNA domain containing 1B): involved in, IEA; IBA
- MTPAP (mitochondrial poly(A) polymerase): involved in, IBA

Genes annotated directly: involved in, IEA (21):
- CDC73 (cell division cycle 73)
- CLP1 (cleavage factor polyribonucleotide kinase subunit 1)
- CPSF1 (cleavage and polyadenylation specific factor 1)
- CPSF2 (cleavage and polyadenylation specific factor 2)
- CPSF3 (cleavage and polyadenylation specific factor 3)
- CPSF6 (cleavage and polyadenylation specific factor 6)
- CPSF7 (cleavage and polyadenylation specific factor 7)
- CSTF1 (cleavage stimulation factor subunit 1)
- CSTF2 (cleavage stimulation factor subunit 2)
- CSTF2T (cleavage stimulation factor subunit 2 tau variant)
- CSTF3 (cleavage stimulation factor subunit 3)
- LEO1 (RNA polymerase-associated protein LEO1)
- MBLAC1 (metallo-beta-lactamase domain containing 1)
- NUDT21 (nudix hydrolase 21)
- PAF1 (PAF1 homolog, Paf1/RNA polymerase II complex component)
- PAPOLA (poly(A) polymerase alpha)
- PCF11 (PCF11 cleavage and polyadenylation factor subunit)
- SYMPK (symplekin scaffold protein)
- TUT1 (terminal uridylyl transferase 1, U6 snRNA-specific)
- WDR33 (WD repeat domain 33)
- ZCCHC8 (zinc finger CCHC-type containing 8)

Genes annotated directly: involved in, IBA; IEA (4):
- TENT2 (terminal nucleotidyltransferase 2)
- CPSF4 (cleavage and polyadenylation specific factor 4)
- RPRD1A (regulation of nuclear pre-mRNA domain containing 1A)
- CPSF4L (cleavage and polyadenylation specific factor 4 like)

Further genes annotated to more specific terms (10):
LSM11, LOC693756, ZNF473, LSM10, ANGEL1, ANGEL2, A0A5F7ZIA4, SLBP, PAPOLG, SSU72
